Organism: Homo sapiens
Source: Probes & Drugs

Targets (5):
- BLK (BLK proto-oncogene, Src family tyrosine kinase): covalent; biochemical pActivity 6.47
- BMX (BMX non-receptor tyrosine kinase): covalent; biochemical pActivity 8.09
- BTK (Bruton tyrosine kinase): covalent; biochemical pActivity 7.87
- JAK3 (Janus kinase 3): covalent; biochemical pActivity 6.46
- MTOR (mechanistic target of rapamycin kinase): biochemical pActivity 6.76

Compound: PD135171
